Organism: Mus musculus
Source: Alliance of Genome Resources disease annotations
Evidence codes: IEA electronic annotation

Associated genes (1):
- Smchd1 (SMC hinge domain containing 1): implicated via orthology, IEA based on smchd1 (Dre)

Further genes annotated to more specific terms (1):
Txnl4a

Disease: choanal atresia
A congenital abnormality that is characterized by a blocked CHOANAE, the opening between the nose and the NASOPHARYNX. Blockage can be unilateral or bilateral; bony or membranous.
Identifier: DOID:9574
Synonyms: atresia of nares; choanal atresias; imperforate nares
Parent terms: is a nasal cavity disease; is a Respiratory System Abnormalities
Child terms with annotated genes: Burn-McKeown syndrome (1)
